hypolipidemia
Homo sapiens, Harmonizome dataset GWASdb SNP-Phenotype Associations

Link: http://jjwanglab.org/gwasdb/gwasdb2/gwasdb2/go_trait/HP:0045014
Set type: phenotype
Association: gene-phenotype associations by manual GWAS curation
Measurement: genetic association by data aggregation from genome-wide association and other genetic association studies

Genes (14):
SHBG, PRKCE, CNTNAP4, MYOCD, ADRA1D, HAO1, CYP4B1, NTM, TTC41P, EHD3, PLEKHA8, FKBP14, SCRN1, CYP19A1
